Compound: PD132358
Species: Homo sapiens
Database: Probes & Drugs

Targets (5):
- CYP1A2 (cytochrome P450 family 1 subfamily A member 2): biochemical pActivity 4.5
- CYP2D6 (cytochrome P450 family 2 subfamily D member 6 (gene/pseudogene)): biochemical pActivity 5.1
- CYP3A4 (cytochrome P450 family 3 subfamily A member 4): biochemical pActivity 5.1
- THRB (thyroid hormone receptor beta): biochemical pActivity 7.05
- TSHR (thyroid stimulating hormone receptor): biochemical pActivity 4.6
